immune response-activating cell surface receptor signaling pathway
Xenopus tropicalis, Gene Ontology annotations

The series of molecular signals initiated by an extracellular ligand binding to a receptor on the surface of a cell, leading to the activation or perpetuation of an immune response.

Identifier: GO:0002429
Synonyms: activation of immune response by cell surface receptor signaling pathway; immune response-activating cell surface receptor signalling pathway
Parent terms: is a immune response-activating signaling pathway; is a immune response-regulating cell surface receptor signaling pathway
Child terms with annotated genes: innate immune response activating cell surface receptor signaling pathway (7); complement receptor mediated signaling pathway (27); Fc receptor mediated stimulatory signaling pathway (1); antigen receptor-mediated signaling pathway (59)
Aspect: biological process
Evidence codes: IEA electronic annotation

Genes annotated directly: acts upstream of or within, IEA (9):
- abl1 (ABL proto-oncogene 1, non-receptor tyrosine kinase)
- LOC100490602 (natural cytotoxicity triggering receptor 3)
- LOC116410504 (natural cytotoxicity triggering receptor 3-like)
- LOC116410505 (natural cytotoxicity triggering receptor 3-like)
- LOC116410507 (natural cytotoxicity triggering receptor 3-like)
- LOC116410508 (uncharacterized LOC116410508)
- LOC116410509 (natural cytotoxicity triggering receptor 3-like)
- MGC147231 (uncharacterized protein MGC147231)
- ncr3 (natural cytotoxicity triggering receptor 3)

Further genes annotated to more specific terms (94):
btk, btn1a1l, btn2a2, btnl10.2 (prov), btnl2, btnl8, c3ar1, c5ar1, cd247, cd276, cd28, cd79a, cd79b, cmklr1, cmklr2, ctla4, ecsit, fpr3, fyb1, fyb2, fyn, icoslg, itk, klhl6, lck,
lime1, LOC100144947, LOC100485074, LOC100485233, LOC100486763, LOC100489117, LOC100489149, LOC100490494, LOC100491170, LOC100491339, LOC100491504, LOC100491693, LOC100492877, LOC100494525, LOC100495215, LOC100495695, LOC100496169, LOC100496798, LOC100496876, LOC100497039, LOC100497195, LOC101731430, LOC101731445, LOC101731906, LOC101732071,
LOC101732679, LOC101732960, LOC101733331, LOC101733514, LOC101733573, LOC101733623, LOC105945166, LOC108644855, LOC108648060, LOC108648117, LOC116406483, LOC116406665, LOC116406856, LOC116406861, LOC116407925, LOC116407926, LOC116407993, LOC116408072, LOC116409470, LOC116412268, LOC116412269, LOC116412271, LOC116412382, LOC116412385, LOC116412386,
LOC116412387, ltb4r, lyn, malt1, mog, myd88, pram1, prkcb, ptpn22, ripk2, sh2b2, syk, tec, themis, themis2, tirap, tnip2, vtcn1, XB5949738
